ZNF714 (zinc finger protein 714)
Homo sapiens, ChEA3 tissue library, lung

Content: genes co-expressed with the factor in samples of this tissue

Co-expressed genes (300):
ZNF814, ZNF788P, ZNF726, GABPB2, ZNF850, ZNF562, MMS22L, ZNF426, CTD-2554C21.2, ZNF844, ZNF506, ZNF681, ZNF43, ZNF8, PUS7L, TMEM236, ZNF793, KIR3DX1, ZNF124, ABRAXAS1, CCDC150, ZNF826P, PDE12, PDE6A, ZNF665,
RP11-307A17.2, C5AR2, ZNF493, ZBTB8B, XPNPEP3, TBC1D32, ZNF225, HYKK, A1BG, ZKSCAN3, ZNF667, AC008565.1, ZNF383, ZNF382, ZNF556, ZNF519, SPRYD4, AC073065.3, ACBD7, CCDC90B, ZNF480, ZNF200, CEP43, ZNF765, RAD51D,
ZNF675, TTC7B, AGO3, ALG11, ZNF891, LCLAT1, RP11-226E21.4, CYB5R5, TAF8, CCDC144A, FAM221A, ZNF813, SLC4A8, GTF2IP7, TCF23, KCNB1, SLC28A2, TMC2, ACOT11, ZNF429, SKINT1L, THOC5, ZNF766, MTO1, MCF2L2,
C4orf36, CRYBB2P1, TRUB2, MTRFR, MAB21L3, KIAA2012, SLC35E3, EFCAB11, MGAT4C, TRIM73, ACSM2B, IRAK1BP1, RPS6KA5, ZNF568, ASPA, FER, ZNF329, DMAC2L, CCDC122, TCEANC2, PCDHA4, L2HGDH, NIBAN3, RNF115, SERPINA10,
ZNF85, CCDC169, ACSM2A, NPFFR1, XKR4, WDR97, SPC25, ZNF445, HELB, PPIP5K2, ZNF527, ZNF738, RP11-308D16.2, C2CD3, ZNF37BP, RBM28, METTL2B, ZNF525, UNC13C, SRD5A1, CA5A, FBXO15, RGMA, ZC3H14, GK5,
HINFP, MYLK3, DRC8, ZNF713, TPH2, ZC3H11D, CFAP54, ZNF264, ASB3, EFCAB3, INO80C, INTU, BRIP1, TEX9, EYS, GYG2P1, GABRG3, ZNF471, ATP9B, RPS4XP5, SCART1, SMYD4, PINLYP, FAM228B, FRRS1L,
NANOG, ZNF785, NRDE2, CATSPERG, DYNAP, ZNF7, LRRC57, FBXO24, DPY19L2P2, PGM5P2, AP002962.1, NXNL2, AC008072.1, GADL1, SHISA9, CYP27C1, RP11-536C10.3, ERVW-1, RP11-10O17.1, ZSCAN30, CFAP69, CNKSR3, TYRO3, RDH16, C2orf81,
GSTO2, SCAND2P, KIF6, ZNF670-ZNF695, RP11-9J18.1, AL023806.1, FGF13, DMC1, RP1-76C18.1, RP11-111M22.2, CCDC30, KIAA1328, CCDC125, SPTLC3, GPALPP1, CATSPER2, METTL21A, TMEM212, LYRM7, XRCC2, SFXN2, ZNF529, PIK3C3, C15orf40, C12orf60,
UNC80, ORC4, STK3, OPHN1, FSIP2, SHPRH, CFAP97D1, ZNF557, PATE4, SULT1B1, CYP46A1, SHC4, HTN1, MIPOL1, PLEKHD1, OPRM1, RP11-646I6.3, SLC2A11, OPRD1, LRRTM4, ARSG, ZNF273, CACNG8, FAM111B, CPSF2,
GALR1, UGT8, RP11-74M13.4, TMEM182, NOPCHAP1, CHAF1B, ZNF19, CCDC144BP, RP5-1063M23.3, CLN5, HSD17B2, RP11-47I22.4, KPNA5, CFAP92, ZDHHC15, FRK, EIF4E, KLHL33, ZNF431, LIPG, RP11-192H23.4, SLC24A4, SLC13A5, SLC22A25, CHST12,
TTL, B4GALNT2, SPATA6L, XKR9, ATP10B, ADCY2, ANKLE1, MED9, LDHAL6CP, PGBD2, GRIN2B, GTF2IP13, LINC00680, PEX26, ODF2L, ADAM32, IRGQ, TRPV3, RP11-484L7.2, ADAMTSL3, UTS2B, C4BPB, FAM241A, PKD1L2, MAPKAPK5,
GPR137C, OR7E94P, GSG1, ATP6V0A2, TECRL, KCNMB1, ORC6, CYB5R4, CYP3A5, IGFL4, SLC38A9, RNFT2, HTRA4, RP11-726G1.1, EFCAB6, GINS3, GEMIN6, PACRGL, RP11-153M7.3, USP33, EPPIN, MORN3, ZDHHC24, CECR7, AC073333.1
